Set: sema3a
Organism: Homo sapiens
Source: Harmonizome dataset GeneRIF Biological Term Annotations
Set type: biological term
Association: gene-biological term associations from literature-supported statements describing functions of genes
Measurement: association by literature curation
sema domain, immunoglobulin domain (Ig), short basic domain, secreted, (semaphorin) 3A. This gene is a member of the semaphorin family and encodes a protein with an Ig-like C2-type (immunoglobulin-like) domain, a PSI domain and a Sema domain. This secreted protein can function as either a chemorepulsive agent, inhibiting axonal outgrowth, or as a chemoattractive agent, stimulating the growth of apical dendrites. In both cases, the protein is vital for normal neuronal pattern development. Increased expression of this protein is associated with schizophrenia and is seen in a variety of human tumor cell lines. Also, aberrant release of this protein is associated with the progression of Alzheimer's disease. [provided by RefSeq, Jul 2008] (NCBI Entrez Gene Database, 10371)

Genes (30):
PLXNA2 REST NRP2 FAS GSK3B CIITA ALK LRRC7 KDR LGALS1 ITGB1 KCND3 EGF SEMA7A SEMA4D PLXNA1 UCHL1 NRP1 EIF4E CXCL12 ITGA2 PLXNA3 TMEM132D STIP1 PECAM1
SEMA3F SEMA3C RHOA SEMA3A CD72
